# ichthyosis follicularis-alopecia-photophobia syndrome 1

Organism: Homo sapiens
Source: Rat Genome Database disease ontology annotations
Evidence codes: EXP inferred from experiment; IAGP association of genotype and phenotype

A syndrome characterized by ichthyosis follicularis, atrichia, and photophobia that has material basis in hemizygous or homozygous mutation in the MBTPS2 gene on chromosome Xp22.12.

Genes annotated directly (2):
- GJB2 (gap junction protein beta 2): IAGP from ClinVar PMID:25741868
- MBTPS2 (membrane bound transcription factor peptidase, site 2): EXP from CTD; IAGP from ClinVar; IAGP from OMIM; 1 more

Identifier: DOID:0111821
Synonyms: ichthyosis follicularis, atrichia, and photophobia with or without brain anomalies, retardation, ectodermal dysplasia, skeletal malformations, Hirschsprung disease, ear/eye anomalies, cleft palate/cryptorchidism, and kidney dysplasia/hypoplasia; ichthyosis follicularis-atrichia-photophobia syndrome 1; IFAP1; IFAP syndrome 1; IFAP syndrome-1 with or without Bresheck syndrome; IFAP syndrome with or without Bresheck syndrome
Parent terms: is a X-linked recessive disease; is a IFAP Syndrome
